UK Biobank GWAS v1
Organism: Homo sapiens
Source: Enrichr
Each entry lists genes mapped to variants associated with a trait.

DPP6, AIRE, ALG8, MDM2 (Target heart rate achieved during fitness test 6034)
CHRNA4, HYKK, CHRNA3, MICAL3 (Time from waking to first cigarette 3466)
GGNBP1, NFIX, CTBP2, FBXL16, HPS6, POU3F3, LRRC4B (Time spent outdoors in winter 1060)
NTNG2, CACNA1A, ARRDC3, CORO7, UNC79, MAP3K7 (Time to answer 4288 raw)
BARHL2, KCNG2, MAP2K5, NUFIP2, TNRC6B, QKI (Townsend deprivation index at recruitment 189 raw)
MAGI2, FTO, OTOL1 (Trigger finger M13 TRIGGERFINGER)
TNXB, HLA-DQB1, INS, MICA, IER3 (Type 1 diabetes with ketoacidosis E4 DM1KETO)
ABR, SLC26A3, HLA-DRB5, C6orf47, TSBP1, TAP2, HLA-A, PSMG1 (Ulcerative colitis, NAS ULCERNAS)
KCNG2, GRK4, ERBB4, KLHL29, TNRC6A, KLHL10 (Unable to work because of sickness/disability 6142 4)
TOX2, HLA-DQB1, IER3, MICB (Unclassified diabetic retinopathy DM RETINOPAT NOS)
RBFOX1, EPHA2, MUC4 (Used normal fat butter in cooking 20090 362)
NT5E, FHIT, RGS7, LRRC4C (Used vegetable oil in cooking 20090 355)
C1QTNF4, FAM78B, NLGN1, C22orf46P (Uses left side of head for mobile phone 1150 1)
GOLPH3, KCNN2, ESR1 (Uses magnesium supplement 20084 483)
MSRA, TNKS, CELF6, ERC2, MFHAS1 (Uses right side of head for mobile phone 1150 2)
FTO, STAG1, GRK4, LRRTM4, ADGRB3, MST1R, ANAPC7, TBX6 (Variation in diet 1548)
ARHGAP20, MELTF, TMEM47, SLC5A12, LSAMP, PRKD3, TACC1, THSD4 (Vitamin D intake 100021 raw)
OR14J1, ZSCAN31, FLOT1, TUBA3C (Vitreous haemorrhage H7 VITRHAEMORR)
SULT1A1, PENK, SFMBT2, KLHL29, FBXL19, TCF4, HSD17B12, TLR4 (Walking for pleasure in last 4 wks 6164 1)
PPP3CA, C1GALT1, ARPP21, MEMO1, ENO4, FOXP2, HCRTR2 (Weekly usage of mobile phone 1120)
GRK4, APPBP2, CPE, INPP5F, UBE2E2, EVX1, RUNX1T1 (Weight manual entry 3160 raw)
FOXD3, NEUROD6, LCA5, CENPC (Workplace rarely/never very cold 22607 0)
NRP1, RBFOX1, PGBD5, TOM1L1, NUDT7 (Workplace sometimes had diesel exhaust 22615 1)
